# negative regulation of neurofibrillary tangle assembly

Organism: Gallus gallus
Source: Gene Ontology annotations
Aspect: biological process
Evidence codes: IEA electronic annotation

Any process that stops, prevents or reduces the frequency, rate or extent of neurofibrillary tangle assembly.

Genes annotated directly (1):
- SORL1 (sortilin related receptor 1): involved in, IEA

Identifier: GO:1902997
Synonyms: down regulation of neurofibrillary tangle assembly; down regulation of neurofibrillary tangle formation; down-regulation of neurofibrillary tangle assembly; down-regulation of neurofibrillary tangle formation; downregulation of neurofibrillary tangle assembly; downregulation of neurofibrillary tangle formation
Parent terms: is a negative regulation of inclusion body assembly; is a regulation of neurofibrillary tangle assembly
Regulates: negatively regulates neurofibrillary tangle assembly
